# spinocerebellar ataxia 17

Organism: Homo sapiens
Source: Alliance of Genome Resources disease annotations
Evidence codes: IAGP association of genotype and phenotype; IEA electronic annotation; IMP mutant phenotype

An autosomal dominant cerebellar ataxia that is characterized by chorea, dementia, dystonia, spasiticity and seizure, has material basis in CAG repeat expansion in the TBP gene.

Associated genes (3):
- TBPL2 (TATA-box binding protein like 2): implicated via orthology, IEA based on SPT15 (Sce)
- TBPL1 (TATA-box binding protein like 1): implicated via orthology, IEA based on SPT15 (Sce)
- TBP (TATA-box binding protein): implicated via orthology, IEA based on SPT15 (Sce), Tbp (Mmu) | implicated, IMP PMID:23699518; IAGP

Identifier: DOID:0050967
Synonyms: cerebelloparenchymal disorder II; CPD2; CPD, late-onset recessive type; HDL4; Huntington's Disease-Like 4; Huntington Disease-Like 4
Parent terms: is a digenic disease; is a autosomal dominant cerebellar ataxia; is a olivopontocerebellar atrophy
